Organism: Aspergillus nidulans FGSC A4
Source: Gene Ontology annotations
Aspect: biological process
Evidence codes: IGI genetic interaction; IMP mutant phenotype

Genes annotated directly (3):
- csmB (protein csmB): acts upstream of or within, IGI with AspGD:ASPL0000006021 PMID:16468983; IMP PMID:16468983
- csmA: acts upstream of or within, IGI with AspGD:ASPL0000000969 PMID:16468983; IMP PMID:16468983
- myoA: acts upstream of or within, IMP PMID:7860631

GO term: cell tip growth
Growth that occurs specifically at the tip of a cell.
Identifier: GO:0009932
Parent terms: is a unidimensional cell growth
